Organism: Saccharomyces cerevisiae S288C
Source: Gene Ontology annotations
Aspect: molecular function
Evidence codes: IBA biological aspect of ancestor; IDA direct assay; IEA electronic annotation; IMP mutant phenotype; ISS sequence or structural similarity

Genes annotated directly (11):
- OSH7 (oxysterol-binding protein related protein OSH7): enables, IDA PMID:29487131; IEA
- SWH1 (oxysterol-binding protein related protein SWH1): enables, IDA PMID:20008566; IEA
- OSH6 (oxysterol-binding protein OSH6): enables, IDA PMID:29487131; IEA
- YSP2 (Ysp2p): enables, IDA PMID:29339490; IBA
- OSH2 (oxysterol-binding protein related protein OSH2): enables, IDA PMID:20008566; IEA
- LAM5 (Lam5p): enables, IBA; ISS PMID:25987606
- OSH3 (oxysterol-binding protein related protein OSH3): enables, IDA PMID:20008566; IEA
- KES1 (oxysterol-binding protein KES1): enables, IDA PMID:20008566; IMP PMID:20008566; IEA
- HES1 (oxysterol-binding protein related protein HES1): enables, IDA PMID:20008566; IEA
- LAM6 (Lam6p): enables, IDA (part of intracellular sterol transport) PMID:25987606; IBA
- LAM4 (Lam4p): enables, IDA PMID:29339490; IBA

GO term: sterol transfer activity
Removes a sterol from a membrane or a monolayer lipid particle, transports it through the aqueous phase while protected in a hydrophobic pocket, and brings it to an acceptor membrane or lipid particle.
Identifier: GO:0120015
Synonyms: sterol carrier activity
Parent terms: is a lipid transfer activity
